PMC11495544-JPN-240026-at-2.pdf-122-ARNT2_ARNT2
Homo sapiens, Harmonizome dataset Rummagene Transcription Factor Associations 2026

Study: PMC11495544
Set type: transcription factor
Association: gene-transcription factor associations from automated text-mining of biomedical literature
Measurement: association by text-mining

Genes (13):
RNF7, ATRNL1, DLG3, MAP6, ADD1, PJA1, ZFTRAF1, EWSR1, ZSCAN18, NUDC, FBXW11, RBFOX2, ZFR
